# PD226766

Organism: Homo sapiens
Source: Probes & Drugs

Targets (4):
- CAWG_05553: cellular pActivity 4.2
- KMT2A (lysine methyltransferase 2A): biochemical pActivity 4.7
- MEN1 (menin 1): biochemical pActivity 4.7
- RAB9A (RAB9A, member RAS oncogene family): biochemical pActivity 6.0
